Organism: Drosophila melanogaster
Source: Alliance of Genome Resources curated wild-type expression

Genes expressed here (2):
- VGlut (Vesicular glutamate transporter): (adult stage, in situ reporter) PMID:20832315
- fru (fruitless): (adult stage, in situ reporter) PMID:20832311

Structure: descending neuron of the posterior brain DNp36 (female)
Adult female fruitless neuron that develops from the first intermediate neural progenitor to form from neuroblast DM6 during the larval stage (Ren et al., 2016). There is one of these cells per hemisphere (Cachero et al., 2010; Ren et al., 2016) and it is part of the pMP-f cluster (Ren et al., 2016).
Identifier: FBbt:00110493
Synonyms: adult fruitless pIP-h (female) neuron; female pIP-h neuron; female pIP9 neuron
Parent terms: is a descending neuron of the posterior brain DNp36; is a adult fruitless pMP-f (female) neuron
